# cochlea development

Organism: Mus musculus
Source: Gene Ontology annotations
Aspect: biological process
Evidence codes: IDA direct assay; IEA electronic annotation; IGI genetic interaction; IMP mutant phenotype; ISO sequence orthology; ISS sequence or structural similarity

The progression of the cochlea over time from its formation to the mature structure. The cochlea is the snail-shaped portion of the inner ear that is responsible for the detection of sound.

Genes annotated directly (30):
- Adam10 (a disintegrin and metallopeptidase domain 10): involved in, IMP PMID:30639848
- Atp2b2 (ATPase, Ca++ transporting, plasma membrane 2): involved in, IMP PMID:9668038
- Cdh1 (cadherin 1): acts upstream of or within, IMP PMID:21925491 | involved in, IDA PMID:30639848
- Cdh23 (cadherin related 23 (otocadherin)): acts upstream of or within, IMP (results in development of organ of Corti) PMID:13336002
- Cecr2 (CECR2, histone acetyl-lysine reader): acts upstream of or within, IMP (results in development of cochlear duct) PMID:21246654
- Dchs1 (dachsous cadherin related 1): acts upstream of or within, IMP (results in development of cochlea) PMID:21303848
- Epha4 (Eph receptor A4): involved in, IMP PMID:30639848
- Fgfr3 (fibroblast growth factor receptor 3): acts upstream of or within, IMP (results in development of organ of Corti) PMID:17557302
- Gabra5 (gamma-aminobutyric acid type A receptor subunit alpha 5): involved in, IMP PMID:17021187
- Gabrb2 (gamma-aminobutyric acid type A receptor subunit beta 2): involved in, IMP PMID:17021187
- Gabrb3 (GABRB3, gamma-aminobutyric acid type A receptor subunit beta 3): involved in, IMP PMID:17021187
- Grxcr1 (glutaredoxin, cysteine rich 1): acts upstream of or within, IMP (results in development of organ of Corti) PMID:13336002
- Hes1 (hes family bHLH transcription factor 1): acts upstream of or within, IGI with Hey2 PMID:18302773; IMP PMID:18302773
- Hey2 (hairy/enhancer-of-split related with YRPW motif 2): acts upstream of or within, IGI with Hes1 (results in development of organ of Corti) PMID:18302773; IGI with Hes5 (results in development of organ of Corti) PMID:18302773; IMP (results in development of organ of Corti) PMID:18302773
- Hoxa1 (homeobox A1): involved in, ISO
- Ift20 (intraflagellar transport 20): acts upstream of or within, IMP (results in development of cochlea) PMID:25605782
- Ift27 (intraflagellar transport 27): acts upstream of or within, IMP (occurs in cochlea) PMID:25605782
- Ift88 (intraflagellar transport 88): acts upstream of or within, IGI with Vangl2 (occurs in cochlea) PMID:18066062
- Kcnq1 (potassium voltage-gated channel, subfamily Q, member 1): involved in, IMP (part of detection of mechanical stimulus involved in sensory perception of sound) PMID:15891643
- Mcm2 (minichromosome maintenance complex component 2): involved in, ISS; IEA; ISO
- Myo7a (myosin VIIA): acts upstream of or within, IMP (results in development of organ of Corti) PMID:13336002; IMP (results in development of organ of Corti) PMID:14198707; IMP (results in development of organ of Corti) PMID:6627025
- Neurog1 (neurogenin 1): involved in, IEA; ISO
- Pafah1b1 (platelet-activating factor acetylhydrolase, isoform 1b, subunit 1): involved in, IMP PMID:23533177
- Pax2 (paired box 2): involved in, IMP PMID:8951055
- Psap (prosaposin): acts upstream of or within, IMP (occurs in organ of Corti) PMID:17167097
- Rpgrip1l (Rpgrip1-like): acts upstream of or within, IMP (occurs in auditory hair cell) PMID:22927466
- Slitrk6 (SLIT and NTRK-like family, member 6): acts upstream of or within, IMP (results in development of cochlea) PMID:19936227
- Sobp (sine oculis binding protein): involved in, IMP PMID:18579736
- Tifab (TRAF-interacting protein with forkhead-associated domain, family member B): involved in, IEA; ISO
- Vangl2 (VANGL planar cell polarity 2): acts upstream of or within, IGI with Ift88 (occurs in cochlea) PMID:18066062

Genes annotated directly: involved in, IEA (8):
Calb1, Ccna2, Gata2, Gata3, Kcnk3, Ntrk3, Slc17a8, Slc26a5

Further genes annotated to more specific terms (25):
- Cthrc1 (collagen triple helix repeat containing 1)
- Dvl1 (dishevelled segment polarity protein 1)
- Dvl2 (dishevelled segment polarity protein 2)
- Dvl3 (dishevelled segment polarity protein 3)
- Eya1 (EYA transcriptional coactivator and phosphatase 1)
- Frzb (frizzled-related protein)
- Fzd2 (frizzled class receptor 2)
- Gli2 (GLI-Kruppel family member GLI2)
- Grhl3 (grainyhead like transcription factor 3)
- Hpn (hepsin)
- Myo3a (myosin IIIA)
- Myo3b (myosin IIIB)
- Nectin1 (nectin cell adhesion molecule 1)
- Nectin3 (nectin cell adhesion molecule 3)
- Pou3f4 (POU domain, class 3, transcription factor 4)
- Ptk7 (PTK7 protein tyrosine kinase 7)
- Rac1 (Rac family small GTPase 1)
- Six1 (sine oculis-related homeobox 1)
- Sox9 (SRY (sex determining region Y)-box 9)
- Tbx1 (T-box 1)
- Tbx18 (T-box18)
- Tbx2 (T-box 2)
- Tshr (thyroid stimulating hormone receptor)
- Wnt5a (WNT family member 5A)
- Zeb1 (zinc finger E-box binding homeobox 1)

Identifier: GO:0090102
Parent terms: is a animal gross anatomical part developmental process; part of inner ear development
Child terms with annotated genes: cochlea morphogenesis (30)
